# PD182459

Organism: Homo sapiens
Source: Probes & Drugs

Targets (7):
- GRIN3B (glutamate ionotropic receptor NMDA type subunit 3B): biochemical pActivity 6.77
- GRIN2D (glutamate ionotropic receptor NMDA type subunit 2D): biochemical pActivity 6.77
- GRIN2A (glutamate ionotropic receptor NMDA type subunit 2A): biochemical pActivity 6.77
- GRIN2C (glutamate ionotropic receptor NMDA type subunit 2C): biochemical pActivity 6.77
- GRIN3A (glutamate ionotropic receptor NMDA type subunit 3A): biochemical pActivity 6.77
- GRIN1 (glutamate ionotropic receptor NMDA type subunit 1): biochemical pActivity 6.77
- GRIN2B (glutamate ionotropic receptor NMDA type subunit 2B): biochemical pActivity 6.77
